# tRNA aminoacylation for mitochondrial protein translation

Organism: Sus scrofa
Source: Gene Ontology annotations
Aspect: biological process
Evidence codes: IEA electronic annotation

The synthesis of aminoacyl tRNA by the formation of an ester bond between the 3'-hydroxyl group of the most 3' adenosine of the tRNA, to be used in ribosome-mediated polypeptide synthesis in a mitochondrion.

Genes annotated directly (1):
- EARS2 (glutamyl-tRNA synthetase 2, mitochondrial): involved in, IEA

Further genes annotated to more specific terms (5):
- AARS2 (alanyl-tRNA synthetase 2, mitochondrial)
- DARS2 (aspartyl-tRNA synthetase 2, mitochondrial)
- GARS1 (glycyl-tRNA synthetase 1)
- SARS2 (seryl-tRNA synthetase 2, mitochondrial)
- WARS2 (tryptophanyl tRNA synthetase 2, mitochondrial)

Identifier: GO:0070127
Parent terms: is a mitochondrial RNA metabolic process; is a tRNA aminoacylation for protein translation; part of mitochondrial translation
Child terms with annotated genes: mitochondrial alanyl-tRNA aminoacylation (1); mitochondrial asparaginyl-tRNA aminoacylation (1); mitochondrial glycyl-tRNA aminoacylation (1); mitochondrial seryl-tRNA aminoacylation (1); mitochondrial tryptophanyl-tRNA aminoacylation (1)
